NikR+Fnr+NarL iModulon
Escherichia coli K-12 MG1655, iModulonDB, dataset precise815

Regulator: NikR and Fnr and NarL and RpoN
Category: Metal Homeostasis
Overlap with the known regulon: precision 100%, recall 83%
Method: independent component analysis of an RNA expression compendium
Expression variance explained: 0.32%

Member genes:
- nikA (b3476): Ni(2(+)) ABC transporter periplasmic binding protein [Amino acid transport and metabolism]
- nikB (b3477): Ni(2(+)) ABC transporter membrane subunit NikB [Inorganic ion transport and metabolism]
- nikC (b3478): Ni(2(+)) ABC transporter membrane subunit NikC [Inorganic ion transport and metabolism]
- nikD (b3479): Ni(2(+)) ABC transporter ATP binding subunit NikD [Inorganic ion transport and metabolism]
- nikE (b3480): Ni(2(+)) ABC transporter ATP binding subunit NikE [Inorganic ion transport and metabolism]
